MP:0002113 abnormal skeleton development
Mus musculus, Enrichr library MGI Mammalian Phenotype 2017

Set type: genes associated with a phenotype

Genes (79):
Npr2, Ihh, Stac3, Casp3, Tgfbr3, Lep, Nlrp3, Sp7, Msx2, Sbno2, Rxra, Fgf23, Sox9, Mia3, Esr1, Acp5, Nos1, Mir188, Axin2, Snx10, Flnb, Igf2, Ghr, Foxc1, Mir140,
Fgf18, Col12a1, Prkaca, Wnt9a, Thrb, Fam20b, Bglap, Hs6st1, Slc4a2, Runx3, Ostm1, Glce, Fzd9, Slc7a7, Pth1r, Cbfb, Tbx15, Ski, Slc34a1, Npr3, P2rx7, Egr2, Mmp14, Ggt1, Pkd1,
Cnot3, Galc, Cdkn1c, Kitl, Dph1, Ghrhr, Papss2, Gnptab, Pth, Tnfrsf11b, Runx2, Col2a1, Sh3pxd2b, Ext2, Lepr, Twsg1, Dmp1, Fbn2, Col5a2, Pthlh, Gsk3b, Mmp2, Cilk1, Scube2, Kdm6b,
Rarg, Ror2, Fosl2, Wwox
